Set: CCK81
Species: Homo sapiens
Database: Harmonizome dataset DepMap CRISPR Gene Dependency
Description: cell line derived from large_intestine (Cancer Cell Line Encyclopedia)
Link: https://depmap.org/portal/cell_line/ACH-000963
Set type: cell line
Association: gene-cell line associations by sensitivity of cell line to gene knockdown
Measurement: relative cell proliferation

Genes (2025):
ZNF146, FSTL4, C9orf43, CLRN3, PDILT, PTPN13, KBTBD6, CPLANE1, NAPSA, DEFA5, WDSUB1, DLC1, MRC1, PPP1R14C, MON1B, RASD1, S100A2, RGS12, CDH18, ADCYAP1, SEMA3C, ABHD6, ZNF195, KCNQ2, KDM7A,
EHD2, LCN9, GK5, SLC25A13, LCLAT1, THAP6, PRPSAP2, REN, LZTS2, KLK10, CLEC4C, TST, AKR1A1, FABP7, MMP11, R3HCC1L, ZNF419, ZBTB49, ABCG8, OPN1LW, VSTM5, IL13, SNCA, NUDT19, MAGEB10,
GABARAPL1, NT5M, ADORA2B, NLN, CHRDL1, C12orf60, LYG2, SATB2, PFKFB2, ADRB1, PCCA, PON3, HNMT, NUP62CL, CIMIP6, GGA2, FBXO3, ADH1B, DPYD, SCARA3, APOBEC3B, LRGUK, ZFP57, SH3BP5, KDELR3,
EDEM2, KLHDC9, SAMD15, RASGRF2, N4BP1, RNF6, CCNI2, NPTXR, ZNF665, MYO1B, LUM, AMPH, TYSND1, HOMEZ, NEBL, ELOVL6, EDIL3, RBL2, CLDN20, TRIOBP, ZNF433, CLIP2, FER, RTN4RL2, RALB,
PDE1C, AP3S2, ENTPD4, CHCT1, BMP1, C1orf21, KLK1, RHOT2, PPARD, ACTN4, CHPF2, C6orf120, NR4A3, TK2, MAP3K21, AP1AR, ALDH1A1, P2RY13, GMPR2, RNASE10, APBB3, PITPNA, BSPRY, AK7, BPHL,
SPMAP2L, UTP14C, FSHB, PXYLP1, ZSCAN9, DRC3, SPZ1, CFHR2, ZNF624, FCRL5, ARAF, FBXO47, ZNF563, MPPED2, CREB3, GRIA4, RASEF, MEI1, SPOPL, TLR6, MOSPD1, ARFGAP2, SULT1B1, SCNN1B, NCK2,
PAFAH1B3, MYADM, SMYD2, DCBLD1, CD38, CD320, IQCK, BCAM, ALKBH5, OR4C3, OR52D1, RIGI, HLA-G, RHOD, DTNA, TMEM38A, SSTR3, APBB2, REPIN1, ANGPTL1, SFXN5, PGM2, LRRC75A, RNF214, PCNX2,
HBP1, TAAR5, LZTFL1, FRYL, MAOA, RUBCNL, C1QL3, DPP10, HPCA, CSNK1G1, ROR2, ARL14, APOL3, ZMAT3, RBAK, SCLY, ALDH2, C10orf62, PAQR3, SERINC3, C11orf52, OR9I1, AKAP14, AMN1, TNFSF15,
LRRC18, ITGAL, TRIM14, NPFFR2, CHRNA7, TESK1, SH3TC1, WDR41, DIPK1C, ADM5, NFATC3, DISP1, ABHD8, USP53, ULBP1, EIF4G3, ABHD14A, JMJD7, MAGEB1, TMEM207, PHACTR2, SLITRK6, STC1, CDK18, ANKRD22,
LIX1L, SOAT1, RASD2, DCHS1, DHRS7B, ZAR1, ANKRD54, CXCL12, TRAK1, CDX2, ARL13B, TSPYL2, NWD2, KRTAP5-6, ANKRD30B, SLC47A2, FAM76A, RFXAP, TGM5, SAXO2, CDR2L, BLOC1S6, ARMCX4, GPR87, TRDMT1,
GALK1, RAB11B, FUNDC1, CACFD1, SPEM2, CHKB, LONRF1, PKDCC, DAZAP2, RNF186, WDR6, PNPO, ZSWIM7, TMEM205, CCDC171, SIGLEC9, SEZ6, EEF1AKMT2, SP9, ARL6IP5, PRMT2IP, CDX1, ERICH6, ANXA10, CDC14A,
OR5H6, MTTP, ITGB8, RMC1, DMTN, MAS1L, URAD, DNM1, STMN2, GOLGA5, CD14, HOMER3, CA2, ROBO3, KLLN, ARL3, CST9, CHLSN, APOOL, GID4, TP53INP1, CTSE, HM13, CFD, CD9,
NENF, RAB11FIP2, KCNQ1, STX1A, ACE2, ZMYM6, KBTBD7, CD7, INKA1, PRDM8, ADAMTS1, TSPAN8, TOM1, KRTAP20-2, KCNK5, LPAR6, LY6G6C, DZIP1L, FAH, WASF3, FLT3LG, ARHGAP25, PILRB, NKX3-2, SLC28A2,
ATXN1, TMEM250, RBBP9, PEX7, MAIP1, NFKBID, CCKAR, DUSP19, LPAR3, SRMS, NPR3, NME7, OR56A1, NAPEPLD, CDKL2, RCHY1, PARP9, ASPG, BACE2, FN3K, DNAJC5B, DMD, IL4, CFAP43, LRATD1,
SWI5, ZC3H12B, AP1M2, ZIC4, CARD6, CIMAP2, C9orf40, SERPINB4, GSTK1, FZD3, TMEM130, DEFA6, XTBD1, THEMIS2, UTF1, TMEM35B, SPIDR, TEX2, ZNF841, CIMAP1A, ANXA11, ZNF823, TGFB1, KRTAP13-4, KLK14,
SPINK9, BCAS3, MARCKS, PRKN, PLCXD2, NUCB1, TRHDE, RAB8B, HBEGF, OTOG, REG3A, NLGN2, CA8, SLC2A13, GLRB, TPM1, GABRG2, RTKN, SECISBP2L, STEAP2, DUSP21, LAMA3, ARSH, NXNL2, LRRC10B,
ZNF367, IGFLR1, MRM1, MFSD8, BEND7, CYBB, MTARC1, SLC10A4, NAT2, SFT2D2, PSG5, ST6GAL1, SFMBT1, TMPRSS11D, TMEM198, SPAG4, ARPP21, ADGRE5, PCSK1, LIPK, MXI1, PRXL2C, FKBP1B, NBL1, LRRC25,
CHPF, ACADS, KCNU1, KDM4E, MTURN, THTPA, GPR18, ATP2B4, XG, TOR1AIP1, SLC38A1, NHLRC1, FGF17, EMX1, ARHGDIA, LILRA2, NLRP4, ANKRD23, ZNF536, CEP20, XK, GOLGB1, ZNF454, SHISAL2B, PLSCR5,
NLRX1, ZDHHC20, MSRB2, TMED8, LYRM1, SERPINE3, C17orf75, GPHA2, SLC2A6, DALRD3, SIRPD, PRDM2, ANKRD39, EFNA2, ZNF277, TRIM63, KRTAP20-3, CSPP1, PMP22, DNAJB7, SLC24A5, CCSAP, SPSB2, ZNF521, ACTN2,
MACROD1, EPDR1, KRT24, BMX, EFHC2, PARP3, GNS, FCMR, SPRY3, ADAMTS16, ACP6, GIGYF1, RAI1, LRRC73, SH3TC2, PTRH1, FPR1, POU2F3, PLSCR4, CLPSL2, SNX18, ENAH, ERI3, AVPR2, WNT8B,
HSD17B11, DST, STEAP1B, PILRA, IFT20, SOBP, NRCAM, MDP1, TMT1B, VMO1, CNN3, HEPACAM, EVI2A, CD164, LOXL2, MAPK3, C1QTNF7, ZNF784, ZNRF1, MSMB, TMEM143, SNX5, RGS11, HERC3, FNDC11,
CFTR, OR13C9, ANKRD53, FAM131A, ETNK2, KCNIP4, CD300LG, WDR54, SLC9A6, PLEKHM3, KMO, NKD1, ZSWIM6, DDR2, RNF151, TSPAN7, CALR3, ZNF182, FBXL22, SLC2A7, GUCY1A2, OR10H4, FGFBP1, TPST2, SLC39A12,
OR52W1, C22orf23, STK26, CCT6B, D2HGDH, ORAI3, MMP14, HPSE2, ZNF850, OR1L4, SH3D19, CCN2, SPAG8, ABHD16B, CRADD, PCDHGC3, RBM23, MCIDAS, C1orf56, RNPEP, GRHL3, SGSM3, EFNB1, FLRT3, NEU1,
WBP2NL, TRIB3, TMOD3, NOX3, MRFAP1L1, ZNF689, CNGB1, BTN3A3, PLEKHA5, F2R, FAM9C, SLC38A10, SMAD1, GGACT, RARRES1, GOT1L1, SH2D1A, SEL1L2, ABCB11, IMPG1, TSGA10, GARIN5A, GPSM3, MRAS, KLHL22,
YIPF2, CFAP119, NID1, DENND1B, XKR4, KCNJ11, PODXL, CNOT6L, TPRG1L, RRAD, ELF4, CASD1, TDRD12, RETSAT, GPC3, MUC6, ZNF440, LBHD1, KCTD7, TAOK2, MAK, CENPV, NEB, CCND2, SCHIP1,
GSTP1, PREP, PROK1, KLF12, AXDND1, PRX, FAHD2A, BNC1, TUBA1A, FOXR2, TATDN3, LRRC8E, NIF3L1, KIF6, GSN, CSKMT, OPN4, LGALS1, NQO2, LIPC, PTPRT, AIRE, TTL, HCAR2, OTOR,
ADD3, OR2G6, PIK3R2, TRAF3IP2, SLC6A16, SPATA18, IL17RA, DNAH7, HEPH, C1orf54, TSTD1, LHFPL6, ANKRD30A, ACAD11, KCNQ4, UBA7, WFDC1, HPS5, GAST, POFUT1, ZBTB3, FXYD3, ABCG4, HPSE, LRRFIP1,
FASTK, MOB2, EPHA7, MTFR1L, CDKL1, GINM1, LRRCC1, RLN1, PTK2B, DRG2, DVL3, OR5B3, STUM, FLRT1, ZNF668, PARPBP, ANKRD31, LCORL, GHDC, CCDC13, RASA1, HEATR9, SETD9, MYO18B, SOWAHB,
DLG4, BROX, SH3GL3, LIPN, KCNK6, XPNPEP2, RORB, TDRD5, CYSLTR1, AJAP1, DESI1, FZD6, SYDE1, HABP2, TAPBP, NPFFR1, ZC4H2, ANKRD33, OGN, MAPK8IP3, SYNC, TMPRSS6, DSG1, CDHR3, GPR39,
STMN3, KLK11, TMEM53, RNF148, IL31RA, FBXO41, ZFHX4, NUDT22, PRR15L, PVALB, ECPAS, FAM177A1, AEBP2, ZNF747, IMMP2L, MS4A6E, PHLDA2, ARHGAP8, XKR7, SLC47A1, SLC35G1, ECHDC3, SLC7A3, ZNF264, SYCE1L,
H2AC21, ID1, CDH7, LACTB, FSBP, DIAPH2, ARSF, MAP3K7CL, TAS2R4, USP50, OR2B3, C20orf141, TNFRSF14, TOMM40L, H2AP, FAM135A, COXFA4L2, CAPSL, PLPP1, MCCC1, NPY5R, SELENOH, CCDC87, CCDC28B, AFAP1L2,
CST8, P3H4, COL11A2, UTS2B, CHI3L2, TGOLN2, KLHDC1, USP47, ITPR1, CLEC7A, MTCL1, KANK1, ZNF174, ZNF414, BTBD9, SLCO1A2, GRK3, IKBIP, SLC9C1, GOPC, GPATCH2L, ZNF449, FAM24B, JUND, C1orf35,
IDH2, KCNK12, PHEX, TTLL7, TAS2R10, CPT1C, ARMCX1, HKDC1, MBNL3, DIAPH1, HAS1, LCT, LRRFIP2, TXNDC8, ABHD14B, CRYGB, WHR1, PCED1B, OLAH, CHRNA9, PRR5L, SYT12, DAAM1, DBT, CLTCL1,
SERINC1, OR52J3, IDNK, HOXB7, PIGL, MAGEC1, PCDHB5, CACNA1C, SERINC4, XCR1, GNAT1, OR10J1, ZNF560, SLC18A2, RNF167, ATPAF1, WDR76, LETMD1, YY1AP1, MFSD11, PITHD1, FYCO1, CRAT, ARV1, MT3,
FAM124A, UNC119B, IFT70B, OR6V1, LUZP1, TNFRSF10C, PRSS33, DACT2, TTBK2, TANK, COBLL1, SLC19A3, MLYCD, ALKBH4, CLCA1, GSDMB, ZNF608, WDR72, BDH2, RECQL, CXCL17, STOM, ANKRD55, CYBA, FAM20B,
MCHR1, NTF3, ZNF816, GAS2L2, NCEH1, SLC26A7, SFTPB, SLC39A2, PBK, CHRNA6, KIAA1549, TBX3, CILK1, CASP14, MMP25, OS9, IQCF1, TMED7, TCHH, FAM47B, FMC1, OSBPL11, MAGEE1, GPR84, ARFIP2,
GNMT, MLIP, ZNF425, SELENOM, ARRB2, TOB1, ZNF585A, ITGA6, C8orf58, ZBTB32, C14orf93, MFAP4, XPNPEP1, ICA1, CDH22, CNOT6, PSPC1, ASZ1, CACNB4, NMU, NEUROD6, ISX, RSRC1, PLS1, MIEN1,
GAPT, ACRV1, MUC21, ZNF445, SMIM21, PAK1, ZCCHC10, SLC25A22, RNF169, GDAP1L1, MPST, LXN, JPT2, PTBP3, PTGIS, MOG, CALHM1, ELOVL2, TNNI3, PPP1R3E, FAM9A, ENAM, CFAP418, USP27X, LARP6,
PDE6C, CERKL, ZNF280A, RXFP2, ZNF354C, OR2F2, FBXO48, YPEL4, LTF, POGK, C1RL, DDX60, ASRGL1, TNFSF9, CHGA, SNX32, CHURC1, GBX2, UNC5D, ERO1B, STRIP2, HTR3E, PLXNA1, DCAF16, TLR2,
NPAP1, MMP9, SLC4A10, CORO6, FAM81A, IFNB1, CAMKK1, PARP10, ANKRD17, NF1, GRIK5, FAM219B, TEKTIP1, PIGY, SEC14L5, LRP1, NELL1, RAD9B, ERAP2, SERTAD3, KIF1B, RWDD2A, ELOVL7, TM4SF4, GREM1,
GRIK2, SELENOW, CPNE6, TMEM9B, MYH14, CYP2U1, CCL25, KRTAP13-2, PLA2G2A, BBS4, EFHC1, C10orf88, UBE2V2, CTPS2, CCDC160, AKR1D1, XYLT1, HOXB9, ASTN2, GPR180, KRTAP20-1, LAMC2, DHRS4, PNKD, OTOF,
ATP1B4, LIX1, CALHM6, TDRD3, ATP5MK, GALNT8, BMF, LRP4, IL24, GPATCH11, TCTA, TAC4, TMEM38B, FJX1, TRIM5, STARD3NL, STK31, ATG16L2, USP16, SRD5A1, DPH7, TMEM184A, GPR171, TIGD5, THAP2,
RNF181, NPFF, CCDC85B, SLC16A9, CX3CR1, MTFP1, PPP1R16B, S1PR2, TMPRSS4, P2RY14, TAL1, SLC5A6, ANP32E, BCO2, PPM1L, SIPA1L1, LTB4R, CCDC71, CES2, UBE2O, TMEM115, ZNF160, CGRRF1, LAPTM4A, FGG,
GCNT1, GNRHR, USP33, BTG2, ZNF248, APLF, ACY3, PYCR2, MYL3, SPSB1, GSTO2, SH2D1B, TOLLIP, ENTR1, CTNNB1, HYAL1, ZNF22, UBXN7, VAT1, ZNF260, PTH2R, LRRIQ3, MSRB1, VSIG2, PLAC8L1,
DLG3, ZBTB39, GAS1, TENM1, PRDX6, SFT2D1, ZNF184, ZNF48, KCNJ6, LEPROT, KIF5B, FBXO4, DUSP13B, GNG7, STBD1, BEND2, EGFLAM, DHRS1, ULBP3, CD109, PGBDF, TAS2R20, GPR31, TMPRSS15, PPFIA3,
ARHGDIG, SH3GLB2, LMAN2L, MYDGF, OR52N5, HENMT1, UCP3, SFI1, AKIP1, ZNF70, C1QTNF9, CLMB, CLCN2, PI4K2A, ADAMTS12, SERPINB8, EFCAB11, UBXN10, BABAM1, KLHL28, SLC29A3, SLC9A5, LTN1, ZNF552, NEUROD4,
METTL26, FAM3D, C6orf163, TMEM128, OR51D1, COTL1, PDIK1L, PCDHGC5, TTLL11, ITIH1, ZNF800, HIP1, HLA-DQB1, BHMT2, IRF2BP2, FBXL20, KREMEN1, OR1I1, BDH1, PARP15, SLC26A2, RCOR3, OVCA2, PLEKHF2, ZNF442,
MB, GPR82, SLC22A8, TSPAN6, HLA-E, OTC, TAS2R43, SPO11, FAM194C, CCDC142, PENK, SLC22A4, PHKA1, SIGLEC12, TEX11, ACTR3C, H2BC26, POGLUT2, DTD1, SETMAR, GPR88, LRRTM2, JOSD1, TOR1AIP2, PRKAR2B,
KLHL13, NLRP10, COMP, SVIP, SVIL, ANGEL1, NAT9, GGH, MAP3K11, ZFPL1, MFAP5, ABHD16A, SLC22A2, CD274, ANKRD24, SMIM3, POGZ, CST6, SPATA25, CXCL3, TNFSF11, FBXO25, PHOSPHO2, ZNF549, IGLL5,
RIPK2, DSTYK, CTSA, TNFRSF10B, ST3GAL5, HNRNPA0, P2RY1, BCL2L10, SPSB4, TAS2R31, BACE1, ZNF607, SAMTOR, TNIP1, H1-4, ADAM23, HSPBAP1, EPPIN, LMCD1, HNRNPUL2, CRTC1, RETREG1, CNPY4, ABCC8, SERPINA11,
LRRN3, TMEM43, HIPK4, PLD4, CCNI, PADI2, TGFB1I1, CHODL, PSAT1, CRP, TEX55, PCIF1, AUH, SAGE1, RNASE1, SALL2, CCDC70, ADPGK, INS, KTN1, SYNPO, COL27A1, ALDH1L1, USP2, VAMP1,
BHLHA9, GRPR, MACROH2A2, UBFD1, B4GALT1, HOXC6, SYNGAP1, ZNF133, HSD11B1, TXLNG, PGAP4, ARHGEF28, NPS, DUSP12, GSKIP, MRAP2, UPRT, H2BC18, B9D1, DAG1, NFATC4, THSD7A, SESN1, PCDHB11, ST14,
ANOS1, HOXC10, ZNF347, ZNF669, NT5C2, DCDC2B, ZNF627, KIR3DL3, PI16, AQP10, FGL2, ZFAND4, SDCBP, IGDCC4, SEC14L3, TRIM23, TSPAN1, AGTR2, ZNF280C, TNNI3K, QNG1, RNF126, ANKRD61, NR1H4, TCIM,
CCL5, SLC35B3, CRY1, UCK2, FSIP2, TEX30, ACYP1, RTL4, OR51M1, CA1, KRTAP19-7, PLCB2, HESX1, PDZK1IP1, CDK5R1, HSD11B1L, MYLK2, MT1F, GRTP1, PTPRF, ARSB, PTPRO, TAS2R13, C20orf144, WFDC3,
LETM2, SEMG2, RBL1, TMEM154, SIPA1L2, TRAPPC14, SOWAHC, PDGFC, TNXB, ACADSB, DIPK1A, ARL13A, KLHL30, JMJD8, LGALS9B, TTC33, NTS, PLA2G7, KRTAP19-8, CASS4, LECT2, PROM2, GUCY2D, CEACAM1, SDF2L1,
BTBD8, ADAM33, PCDHAC2, CDX4, ANKRD42, HPRT1, OAS1, WHRN, SLIT2, DNAJC18, ZBTB26, ELL3, CTNNA3, LTK, ADGRB1, FIGNL1, KCNMA1, TSPAN14, POU2AF2, MGAT3, NRGN, CFAP46, TMPRSS11E, SCGN, OPN5,
HEXB, PAQR7, SLC75A1, SARAF, RPS6KA4, CHMP4C, CRABP2, TNFRSF17, NINJ1, ALDH8A1, ACTL10, KLHL12, KCND1, SULT1C2, LYSMD2, PRKAR2A, SMIM5, JRKL, RHOBTB1, TRMT61B, TRIM34, RALYL, FBXO2, ISG20, APMAP,
CADM1, ELMOD3, AGBL3, C11orf65, F2RL2, ESRRG, CYP4F22, AP4S1, PRKG1, THRB, CXCR1, ZNF136, SLC25A10, ASB17, VIM, ATP5MC1, TDRD7, MEIG1, LATS1, SLC27A6, SPMIP3, DNAJC5G, ZNF778, ABCC9, ARL4A,
FBXL19, NRXN2, OR5P2, CDC20B, DEFB1, SIAH2, OR9Q1, TARBP2, LRRC47, NECAP2, PGLYRP1, OR13J1, MORN3, MMUT, MLNR, LRWD1, TMT1A, SNX21, MARK1, SLC35A4, TNFRSF10A, CLN5, DYNLT3, PYM1, FAM78A,
INSC, INHBA, SNTG2, FILIP1, CDH24, DLX3, WDR83OS, GUSB, PRDM5, LAMC1, TRIM44, ABHD2, KCNE5, DSCAM, TM7SF2, PIGM, ZNF234, ABRACL, IRAK1BP1, IDI1, HEYL, ACKR4, HACE1, ASF1B, SLC9A2,
PLA2G4D, SERINC5, IL17A, SUN1, GPAT3, OLIG1, SPINDOC, PTGER4, ASAP3, GSTM3, FLNB, MYO15A, ATOH7, TRIM32, RYR1, TRMT13, NRP1, PGM2L1, IL12B, ZSCAN5A, PACSIN1, CA13, MPV17L, ARHGEF19, CD2,
PPP2CB, SULT1A1, PSMB9, ZDHHC22, ADGRF3, NRG4, IL17RB, DCX, DTX3L, HOXD13, DCAF10, DENND2A, DCLK2, COL25A1, CYP3A4, CELA1, ADAMTS8, AKAIN1, TULP2, CBLN1, NFATC1, COL9A3, IGSF9B, SLC35D3, RPE65,
SLC1A3, PIK3C2B, MOS, GOLGA4, DDN, FZD9, MYOZ3, TNKS2, GSG1, RAB3A, ZCCHC14, SLC27A3, GLUD2, TNNI1, CHKA, C2orf68, DHRS7, G6PC2, PPM1D, ANGPT2, TRIM55, TMEM185B, RRAGD, ZNF705G, PC,
ZNF771, CNBD2, MAP1LC3A, ZNF564, KISS1R, TPMT, CUTA, KYAT1, TXNDC11, MYL10, MGMT, TTC9C, PATL1, IFIH1, SLC36A4, CLMP, THADA, PHLDA3, GPX2, RAB5B, MYO5A, RXRG, CPED1, BCL6B, OR8H3,
SIGLEC10, TBXA2R, PLEKHA1, ZNF432, KCTD8, TRIM43, HNRNPR, PGAM2, PRRG2, RSAD1, TMED4, RIMKLA, MCC, KRTAP21-2, GRIA3, MRPL1, CRISPLD1, TESPA1, SIRT2, LACRT, LRP1B, PXDC1, ANKEF1, IL5RA, PRR23B,
AKR7A2, IL36G, DDB2, SLC26A8, PLGRKT, OR10H5, DNAL1, PLEC, SERTM1, ASIP, PIP4K2B, FDXACB1, DEFB135, TNS2, UBE3C, BAZ1B, TRAF4, ANP32A, ABHD11, STARD6, IL20RB, CLEC14A, ANXA8, CEMIP, CLEC12A,
GPR50, CCDC71L, LOXL3, HAPLN2, FAM111B, XKR9, PPIC, NSUN6, SESN2, SUN2, G6PC3, THEM5, PEAK3, CREB3L4, CLCN5, XKR8, GPR55, NXPH1, CCDC61, ELAVL3, EEF1AKMT3, EIF2AK4, SEZ6L2, SLC44A3, RPUSD1,
SENP8, FAM184A, ATOSB, PPP4R1, MYCL, ADARB2, DGKB, FIBP, STRA6, AGPAT4, PLCB1, ACTA2, B4GALT3, CHRM2, FHL2, TSPAN3, OR51A7, VEGFB, NEMF, ANXA6, ZNF23, SH2D5, PLSCR2, KRTAP22-1, RPGRIP1,
ITPRIP, ABCB6, TMEM223, CSNK1G3, LY75, MOGAT3, ZNF436, NCR3LG1, PDPN, GSTT2B, KRTAP22-2, TMOD4, RETNLB, ZNF398, FGF13, ZNF610, BAG5, ZBTB24, CFB, ACOT13, ARHGEF37, ITCH, FANCD2OS, GCA, RPS6KB2,
TRAM1L1, BCL3, DPM3, MIA3, C1orf105, KRTAP4-6, TMPRSS3, RETREG2, PYCR1, SERPINB12, PTGES3, SDHAF1, C18orf32, C22orf15, NAP1L5, NME5, CTNNA2, GOT2, TWF2, SLC35E3, ASXL3, EMC9, PCDHGA11, ZNF599, ZNF224,
B4GALT2, OR5A2, TMEM240, KIF26B, GNGT1, PDE7B, CLIC5, CRHR2, NINL, NRAS, SLC27A2, TAS1R3, DXO, PTGER2, DNAAF2, FBXL14, PTGS1, ZNG1A, ATG14, TUSC2, SYCE1, PRKACA, GADD45G, ABCG1, CNIH4,
MYOM1, ZNF286A, C8orf82, FAN1, GSK3A, PRR27, KIF16B, EPM2AIP1, ADPRS, SCUBE1, CHMP4A, RASIP1, CAST, ZNRF2, DCAF8L1, STIMATE, LTAP1, KCTD5, KEAP1, PI4K2B, DDX4, NCOA3, TNFRSF21, NMT2, SYNGR2,
ITK, EDN2, SNX22, PLP2, NTPCR, KLHL1, AMIGO2, B3GALT4, CDC25C, SMAD9, APEH, CRISP3, ATP1A4, SLC38A12, OR4K5, C1orf53, SETD5, SGTB, SREBF1, COXFA4L3, ITGB7, DBP, PDE6A, APLNR, TM4SF19,
SLFNL1, PLAC1, FLG2, ABHD13, CD28, AP1G2, NBPF3, VXN, SYNPO2L, R3HDM2, AKAP12, BTG3, POU6F1, MCCC2, CYB561D1, BNIP3, MICB, FAM13B, IFFO1, GALNS, CCDC117, RIMS4, RGS2, CD5, MKLN1,
IBSP, PAPSS1, UBTD2, TMEM186, PTPDC1, FRMD3, NALF2, ZC2HC1A, MGAT4C, TIAM2, THBS1, ATN1, ZNF583, CYP2C9, NEIL3, ACTRT1, TMCC1, LCA5L, SBSN, SLC46A3, RBM15B, RPTN, GNAQ, KRT28, OR10G7,
STAU2, BDKRB2, SYNE1, HACD4, DNAAF4, ATXN3, PDGFRL, C4orf36, E2F1, LCN12, FBXO28, AQP3, PREX1, RDM1, PRMT8, MS4A14, RTN4RL1, TESK2, TMEM214, CADPS, GK2, KRT2, SERF2, C11orf42, IRX3,
AGL, FBXO43, FAM162A, TUBG2, MANF, HGF, H4C8, EPOR, XYLT2, RSPH14, CRIM1, HS3ST2, PPM1J, FBXW7, PLPBP, KLK7, TRPM3, BOK, TSSK3, BCL9, TMSB10, RSAD2, NEIL2, LEMD1, CLPTM1L,
SCOC, MAN1B1, PLA2G2F, ZNF483, ABCA13, SAMD8, ANXA2R, VAV3, BIRC6, FOXQ1, SLC6A17, LRRC70, TXNDC2, OXCT1, MITD1, BAX, PSD, RIMS2, CDC42SE1, JMY, CRTAM, DOK5, RHOH, SLC7A13, SRXN1,
ACACB, TLN2, ATG101, TINAG, COA8, C8orf33, SHISA4, NEUROG2, C5orf15, PARD3B, SLC6A14, ZNF846, TMEM97, ZNF256, SFRP4, HTR3B, NDUFA5, NFX1, MEP1B, ENPP2, ITPKA, GPR148, CIMIP2A, TMTC2, DSC1,
ATG10, LIMD2, TCERG1, TTLL6, SEC24B, TMEM243, KRTAP15-1, NCAM2, PCCB, TMEM156, BORCS5, HLA-DPB1, ZNF350, DYNC2I2, RBMS1, CCNP, DNMT3B, LIPM, VTCN1, NIPSNAP1, H2AC25, EMP3, RAP2A, PGBD4, ING4,
AFAP1, C10orf120, CLCN4, ZNF235, ZFAND5, ALKBH7, PHKG1, PI15, RPRM, NELL2, DNMT3L, SERPINE1, RPL22L1, ARHGAP18, TOB2, TLR9, MSRB3, CLDN1, ENOSF1, GDPD1, ZSWIM3, TBC1D26, CILP2, GTSF1, SLC19A2
